Gene list: regulation of apoptotic process (GO:0042981)
Species: Drosophila melanogaster
Database: FlyEnrichr library GO Biological Process GeneRIF Predicted zscore
Set type: genes predicted for the term from their co-expression with genes already linked to it

Genes (59):
Pka-C1, Cad99C, babo, aPKC, chn, Ten-a, wdb, emc, kug, wnd, ihog, vari, sd, tkv, DCP2, drl, Pcf11, shg, Kdm2, dally, DIP2, Fas3, Eph, Fak, Nrx-IV,
ec, Dad, Sema2b, Psi, PlexB, 14-3-3zeta, Lar, sinu, pum, ft, fng, tara, Ser, ds, robo1, esn, 18w, EcR, Sema1a, Wnt5, Toll-7, Gli, bowl, mle, dac,
heph, Cirl, Mkk4, TBPH, Zyx, sano, disp, Inx2, fz2
